Organism: Homo sapiens
Source: Rat Genome Database Pathway Ontology annotations
Evidence codes: IEA electronic annotation

Genes annotated directly: IEA from KEGG (26):
EXT2, NDST2, EXT1, B3GAT1, HS3ST5, HS2ST1, EXTL1, HS3ST3B1, EXTL2, GLCE, B3GAT2, B3GAT3, B4GALT7, HS6ST1, NDST1, HS3ST1, XYLT1, EXTL3, B3GALT6, HS3ST3A1, HS6ST3, XYLT2, NDST3, HS6ST2, NDST4,
HS3ST2

Pathway: heparan sulfate biosynthetic pathway
Those metabolic reactions involved in the biosynthesis of heparan sulfate. Heparan sulfate is a glycosaminoglycan occurring in the cell membrane of most cells. It consists of repeating disaccharide units in specific linkage, each composed of a glucosamine residue linked to a uronic acid, either glucuronic acid or L-iduronic acid, which may be sulfated.
Identifier: PW:0000524
Parent terms: is a glycosaminoglycan biosynthetic pathway; is a heparan sulfate metabolic pathway
